MP:0008143 abnormal dendrite morphology
Mus musculus, Enrichr library MGI Mammalian Phenotype 2017

Set type: genes associated with a phenotype

Genes (57):
- Actl6b (actin-like 6B)
- Apoe (apolipoprotein E)
- Arhgap33 (Rho GTPase activating protein 33)
- Arhgef6 (Rac/Cdc42 guanine nucleotide exchange factor 6)
- Bdnf (brain derived neurotrophic factor)
- Brd7 (bromodomain containing 7)
- Camk1g (calcium/calmodulin-dependent protein kinase I gamma)
- Camk2a (calcium/calmodulin-dependent protein kinase II alpha)
- Caprin1 (cell cycle associated protein 1)
- Cav1 (caveolin 1, caveolae protein)
- Cc2d1a (coiled-coil and C2 domain containing 1A)
- Cd47 (CD47 antigen (Rh-related antigen, integrin-associated signal transducer))
- Chrng (cholinergic receptor, nicotinic, gamma polypeptide)
- Clstn1 (calsyntenin 1)
- Cntn1 (contactin 1)
- Dgcr8 (DGCR8, microprocessor complex subunit)
- Dpysl2 (dihydropyrimidinase-like 2)
- Dusp1 (dual specificity phosphatase 1)
- Ehmt1 (euchromatic histone methyltransferase 1)
- Eif4h (eukaryotic translation initiation factor 4H)
- Fmr1 (fragile X messenger ribonucleoprotein 1)
- Foxp2 (forkhead box P2)
- Gria1 (glutamate receptor, ionotropic, AMPA1 (alpha 1))
- Grin3a (glutamate receptor ionotropic, NMDA3A)
- Grn (granulin)
- Homer1 (homer scaffolding protein 1)
- Ip6k3 (inositol hexaphosphate kinase 3)
- Kidins220 (kinase D-interacting substrate 220)
- Lrrk2 (leucine-rich repeat kinase 2)
- Mapt (microtubule-associated protein tau)
- Mcf2 (mcf.2 transforming sequence)
- Mecp2 (methyl CpG binding protein 2)
- Nedd4 (neural precursor cell expressed, developmentally down-regulated 4)
- Nenf (neuron derived neurotrophic factor)
- Nos1 (nitric oxide synthase 1, neuronal)
- Nrn1 (neuritin 1)
- Nrp2 (neuropilin 2)
- Ntrk2 (neurotrophic tyrosine kinase, receptor, type 2)
- Ophn1 (oligophrenin 1)
- Otc (ornithine transcarbamylase)
- Pcdh9 (protocadherin 9)
- Plxna2 (plexin A2)
- Prkab1 (protein kinase, AMP-activated, beta 1 non-catalytic subunit)
- Sacs (sacsin)
- Scn1a (sodium channel, voltage-gated, type I, alpha)
- Sema6a (sema domain, transmembrane domain (TM), and cytoplasmic domain, (semaphorin) 6A)
- Septin7 (septin 7)
- Sez6 (seizure related gene 6)
- Sorbs2 (sorbin and SH3 domain containing 2)
- Spart (spartin)
- Srgap2 (SLIT-ROBO Rho GTPase activating protein 2)
- Stau1 (staufen double-stranded RNA binding protein 1)
- Tsc2 (TSC complex subunit 2)
- Tuba1a (tubulin, alpha 1A)
- Ube3a (ubiquitin protein ligase E3A)
- Ywhaz (tyrosine 3-monooxygenase/tryptophan 5-monooxygenase activation protein, zeta polypeptide)
- Zdhhc8 (zinc finger, DHHC domain containing 8)
